microRNA set: SIGMAR1
Species: Homo sapiens
Database: miEAA, NPInter mature

microRNAs (49):
hsa-miR-448 hsa-miR-30e-3p hsa-miR-595 hsa-miR-4287 hsa-miR-485-3p hsa-miR-3201 hsa-miR-490-3p hsa-miR-921 hsa-miR-877-3p hsa-miR-607 hsa-miR-1179 hsa-miR-873-5p hsa-miR-2355-5p hsa-miR-30d-3p hsa-miR-623 hsa-miR-3153 hsa-miR-103a-2-5p hsa-miR-574-3p hsa-miR-769-3p hsa-miR-766-3p hsa-miR-3174 hsa-miR-892b hsa-miR-339-3p hsa-miR-510-5p hsa-miR-495-3p
hsa-miR-30a-3p hsa-miR-30b-3p hsa-miR-449b-3p hsa-miR-297 hsa-miR-1287-5p hsa-miR-6835-3p hsa-miR-767-3p hsa-miR-1247-5p hsa-miR-382-5p hsa-miR-7-2-3p hsa-miR-761 hsa-miR-202-3p hsa-miR-2861 hsa-miR-153-3p hsa-miR-92a-1-5p hsa-miR-1252-5p hsa-miR-214-3p hsa-miR-1258 hsa-miR-302a-3p hsa-miR-149-3p hsa-miR-147b-3p hsa-miR-30c-1-3p hsa-miR-498-5p hsa-miR-1299
